# PMC9619222-CTM2-12-e1006-s002.xlsx-P VS C DOWN-GeneName

Organism: Homo sapiens
Source: Enrichr library Rummagene signatures
Set type: gene sets mined from supplementary tables of open-access papers
Resource: https://rummagene.com/

Labelled down (1246):
ABCA13 ABCC2 ABCF1 ABCF2 ABCF2-H2BK1 ABL1 ABL2 ABLIM3 ACAN ACBD7 ACHE ACOD1 ACSL5 ACTG2 ACTN1 ADAM12 ADAM19 ADAMDEC1 ADAMTS15 ADAMTS16 ADAMTS3 ADAMTS4 ADAMTS5 ADAMTS6 ADAR
ADARB1 ADGRB2 ADGRE2 ADGRE5 ADGRG2 ADGRL2 ADM ADRA2A ADRA2C ADTRP AEN AFDN AFF4 AGAP1 AGFG1 AGPS AGRN AHI1 AHR AHRR AJUBA AKAP12 AKR1C1 AKR1C2 AKR1C3
AKR1C4 ALCAM ALDH18A1 ALKAL2 ALPK2 ALPK3 AMER1 AMPD3 ANAPC1 ANGPTL2 ANGPTL4 ANKRD1 ANKRD13A ANKRD17 ANKRD33B ANKRD52 ANXA10 ANXA13 ANXA8 ANXA8L1 AP1M2 AP1S3 APBB2 APC AQP3
AQP9 ARAP3 ARCN1 AREG ARFGEF2 ARHGAP22 ARHGAP42 ARHGEF10L ARHGEF12 ARHGEF16 ARHGEF2 ARHGEF3 ARL14EPL ARMC9 ARNT2 ARSI ASAP2 ASIC2 ASL ASPHD2 ATAD2B ATG7 ATOH8 ATP10B ATP13A3
ATP6V0A2 AXL B4GALNT1 BASP1 BCAR1 BCL2A1 BCL3 BDKRB2 BEND3 BHLHA15 BICC1 BICD1 BIRC3 BIRC7 BLTP3B BMAL2 BMP1 BMP2 BMP2K BMP6 BMPER BMS1 BNC1 BOC BOP1
BRCA2 BRINP3 BRPF3 BUB1 BYSL C2CD2L C3 CA4 CABLES1 CACHD1 CACNA2D1 CACNA2D3 CACNB3 CALML4 CALU CAP2 CARD11 CARD6 CAVIN4 CBL CBLN1 CCBE1 CCDC136 CCDC200 CCDC3
CCDC32 CCDC33 CCDC68 CCDC71L CCDC80 CCDC86 CCDC93 CCL18 CCL2 CCL20 CCL22 CCL3 CCL3L1 CCL3L3 CCL4 CCL4L1 CCL4L2 CCL7 CCND1 CCNF CCNJ CCNK CCRL2 CCT2 CD200
CD274 CD44 CD80 CD82 CDC20B CDC42EP1 CDC42EP2 CDC6 CDCP1 CDH11 CDH13 CDH6 CDK12 CDK14 CDK6 CDKN2A CDKN2B CDR2 CDR2L CDYL CEACAM1 CEACAM16 CEACAM19 CEACAM5 CEACAM6
CEACAM7 CEMIP CENPV CEP135 CEP170 CES1 CES1P1 CFAP58 CHD4 CHDH CHN1 CHRNA5 CHRNA9 CHST11 CKAP4 CLCF1 CLCN4 CLDN14 CLDN18 CLDN2 CLEC4E CLIP1 CLIP2 CLMP CLN8
CLSPN CMPK2 CNIH3 CNN1 CNRIP1 CNTNAP3 CNTNAP3B CNTNAP3C COL10A1 COL12A1 COL13A1 COL16A1 COL17A1 COL22A1 COL27A1 COL4A3 COL4A4 COL5A1 COL5A2 COL5A3 COL6A1 COL6A2 COL7A1 CORO1C CORO2B
COTL1 CPLX4 CREB3L1 CREB3L2 CRHBP CRIM1 CRLF1 CRLF2 CRTAC1 CSF2 CSF2RA CSF3 CSGALNACT1 CSGALNACT2 CSRP1 CTCF CTHRC1 CTRB1 CTRB2 CTSL CTSV CUEDC1 CXCL1 CXCL2 CXCL3
CXCL5 CXCL6 CYP1B1 CYP27B1 DACT1 DAW1 DBN1 DCBLD1 DCLK3 DCTPP1 DDAH1 DDIAS DDX21 DDX60 DESI1 DGAT2 DGKG DGKI DHX33 DHX37 DIO2 DIP2B DIPK1B DLL1 DMXL2
DNAH17 DNAJC1 DNMT1 DOCK3 DOK5 DOK6 DPF3 DPH2 DPP4 DRAM1 DRP2 DSE DSP DTX3L DUOXA1 DUSP16 DUSP4 DUSP5 DUSP7 DYRK3 DYSF DZIP1L E2F7 EBI3 ECE2
ECT2 EDEM3 EDIL3 EDN1 EFCAB3 EHD4 EHF EIF2AK2 EIF2AK3 EIF3C EIF3CL EIF4G1 EIF5 ELFN2 ELK3 ELL ELOA ELOVL7 EML1 EMP1 ENAH ENKUR ENPP1 ENTPD7 EPAS1
EPB41L3 EPG5 EPHA2 EPHA5 EPHA6 EPHB2 EPRS1 ERAP1 EREG ERFE ESM1 ESPL1 ESRRA ESRRB ETS2 ETV4 EVA1A EXT1 EYA3 EYA4 EZH2 F2R F2RL1 F2RL3 F3
FADD FAM124A FAM171A1 FAM174B FAM234B FAM91A1 FARSA FAT3 FAT4 FBLIM1 FBLN2 FBN1 FBN2 FCAMR FCHSD2 FEM1A FER1L6 FERMT1 FEZF2 FGF1 FGF13 FGF2 FGFR1 FHDC1 FHL3
FHOD1 FIGNL1 FILIP1L FKBP14 FLNC FLT1 FMN2 FMNL3 FN1 FNDC3B FOXC1 FOXN2 FRAS1 FRMD4A FRMD4B FRMD6 FSTL3 FTH1 FURIN FUT8 FZD8 GAB2 GAB4 GABRA5 GABRR2
GAL GALNT2 GALNT9 GAP43 GBP1 GBP2 GBP3 GCH1 GCM1 GDNF GEM GEMIN4 GEMIN5 GFPT1 GFPT2 GFRA1 GGT5 GIPR GIT2 GJB2 GJC1 GLDC GLI2 GLIPR1 GLIS3
GLRB GNA15 GNAI1 GNG4 GNL3L GNPNAT1 GNPTAB GOLGA4 GOPC GORAB GPAM GPATCH4 GPR157 GPR158 GPR161 GPR39 GPR75 GPR84 GPX3 GRAMD2B GRB10 GREM1 GREM2 GRIK3 GRIN2D
GRWD1 GSE1 GZF1 H4C1 H4C11 H4C12 H4C13 H4C14 H4C15 H4C16 H4C2 H4C3 H4C4 H4C5 H4C6 H4C8 H4C9 HARS1 HAS1 HASPIN HBEGF HCN4 HEATR1 HECW2 HEG1
HERC6 HEY1 HHIP HIP1 HIPK2 HIVEP2 HKDC1 HMCN1 HMGA1 HMX3 HOXC6 HOXC8 HPDL HPS3 HRH1 HRNR HS3ST3A1 HS3ST3B1 HS6ST2 HSPB3 HTR1B HTR7 HTRA1 HTRA4 HYCC1
HYI HYOU1 ICAM1 ID1 ID3 IDO1 IER3 IFI27 IFI27L1 IFI27L2 IFI44 IFI44L IFIH1 IFIT1 IFIT1B IFIT3 IFNA1 IFNA10 IFNA13 IFNA14 IFNA16 IFNA17 IFNA2 IFNA21 IFNA4
IFNA5 IFNA6 IFNA7 IFNA8 IFNAR2 IFRD1 IGF2R IGFBP1 IGFBP3 IGFBP5 IGFN1 IGSF3 IKBKE IL10 IL11 IL12B IL13RA2 IL15RA IL18R1 IL19 IL1A IL1B IL1RAP IL1RN IL20
IL23A IL24 IL2RA IL33 IL33R IL36G IL4I1 IL4R IL6 IL7 IL7R INA INAVA INHBA IPO7 IQCJ-SCHIP1 IRAK2 ISG15 ITGA1 ITGA10 ITGA3 ITGA5 ITGAV ITGB1 ITGB3
ITGB5 ITGB8 ITPR3 ITPRIP JAG1 JARID2 JHY JPH2 KALRN KANK2 KANK4 KBTBD8 KCNC4 KCNG1 KCNJ2 KCNK1 KCNK5 KCNK6 KCNV2 KCTD15 KHDRBS3 KIFC3 KIRREL1 KITLG KLF10
KNOP1 KNSTRN KPNA2 KRT7 KRT81 KRTCAP2 KSR1 KTN1 KYNU L2HGDH LACC1 LAD1 LAMB3 LAMC2 LAMP3 LAP3 LAPTM4B LAYN LCOR LGALS9 LGALS9B LGALS9C LIF LIMA1 LIMD1
LIMK2 LIN54 LIPG LONRF3 LOX LOXL2 LRFN5 LRIT3 LRRC15 LRRC59 LTBP2 LXN LYPD1 LYPD3 M6PR MAFG MALL MAMLD1 MAP1A MAP2K3 MAP3K8 MAPKAPK2 MCAM MCM10 MCM3
MCM4 MCTP1 MDFI MDN1 MECOM MED1 MEDAG MEGF10 MEGF11 MET METTL1 MEX3A MEX3B MFAP3L MGLL MICALL1 MIEF1 MINAR1 MLKL MLLT11 MME MMP1 MMP14 MMP16 MMP3
MMP7 MMP9 MN1 MORC4 MRC2 MREG MRPS24 MS4A14 MSANTD3 MSC MSN MSRB3 MT1X MT2A MTF1 MTRF1L MTRR MX1 MX2 MYH11 MYH9 MYLK MYO10 MYO19 MYO5A
MYOCD MYOF MYOZ3 MYRIP NAA15 NABP1 NAF1 NAMPT NAV1 NAV3 NCEH1 NCS1 NDP NDST1 NEB NECTIN1 NEDD4 NEFM NEGR1 NEK6 NEXN NFKB1 NFKB2 NFKBIE NGF
NHS NID2 NKAIN4 NKD1 NKX3-1 NLE1 NME1-NME2 NME2 NME2P1 NNMT NOC2L NOCT NOL6 NOM1 NOP9 NOTCH2 NOTUM NOX4 NPC1 NPPB NPTX1 NPY1R NPY4R NPY4R2 NQO1
NR1I3 NR2F1 NRCAM NRG1 NRIP3 NRK NRP1 NRP2 NRXN3 NT5E NTN1 NTRK2 NUAK1 NUMB NWD2 OAS1 OAS2 OAS3 OASL OLFM2 OLR1 ORAI2 ORC1 OSM OSMR
OSR1 P2RY2 P2RY6 P3H2 P4HA3 PACS1 PACSIN2 PALM2AKAP2 PAPPA PAPPA2 PAQR5 PARM1 PARP12 PARP14 PARP9 PCDH9 PDCD11 PDCD1LG2 PDE1C PDE3A PDE4DIP PDGFC PDGFRA PDLIM7 PDPN
PDSS1 PDXDC1 PDXDC2P PEAK1 PERP PFKFB3 PGBD5 PGM3 PGS1 PHLDA3 PHLDB1 PHLDB2 PID1 PIEZO1 PIGW PITX1 PKD1L1 PLA2G4E PLA2G7 PLAT PLAU PLAUR PLB1 PLK2 PLOD2
PLSCR1 PLXNA1 PLXNA2 PLXNA4 PMEPA1 PMM2 PNP PNPLA1 PNPT1 POGK POLA2 POLR1B POLR3A POLR3B POLR3D POLR3G POP1 PPARD PPBP PPFIBP1 PPIF PPP1R14C PRDM10 PRDM16 PRDX1
PRELP PRKCE PRKDC PROCR PROZ PRPS1 PRR9 PRRG4 PRRX1 PRSS1 PRSS2 PRSS3 PRSS3P2 PSD3 PSG1 PSG3 PSG4 PSG6 PSG7 PSG8 PSG9 PSMC1 PSMD11 PSMD2 PSME4
PTGER2 PTGFR PTGIR PTGIS PTGR1 PTGS1 PTHLH PTPN12 PTPRE PTPRG PTPRM PTPRN PUM3 PVR PXT1 QRFP QSOX1 RAB27B RAB31 RAB3B RAB9B RAI14 RALA RASAL1 RASGRP3
RBM24 RCC1 RDH10 RECK RELB RELL2 RELN RELT REPIN1 RFLNA RFLNB RFWD3 RFX2 RFX8 RGMB RGS4 RHCG RHOBTB3 RIGI RINT1 RIPK4 RNASEH1 RND3 RNF128 RNF207
ROBO1 ROS1 RPE65 RPL26 RPL26L1 RPS10 RRAD RSAD2 RSKR RSPO3 RUNX1T1 RUSC2 S100A2 S100A3 SACK1E SALL1 SAMD11 SAMD4A SAMSN1 SASH1 SATB2 SCARF1 SCFD2 SCG2 SCN5A
SCN9A SDAD1 SDC4 SEC22B SEC23B SEC24A SEC24D SEL1L3 SELE SELENOI SEMA3C SEMA3E SEMA6D SEMA7A SERINC2 SERPINA1 SERPINB2 SERPINB3 SERPINB4 SERPINB7 SERPINB8 SERPIND1 SERPINE1 SERTAD2 SERTM1
SETD7 SFRP4 SGMS2 SH2D4A SH3BGRL3 SH3BP4 SH3KBP1 SH3RF1 SH3RF2 SHANK2 SHANK3 SHB SHOX2 SHROOM4 SIGLEC14 SIGLEC15 SIGLEC5 SIRPA SIX4 SLAMF7 SLC16A10 SLC16A2 SLC1A2 SLC20A2 SLC22A1
SLC22A23 SLC22A3 SLC22A4 SLC24A3 SLC25A37 SLC27A2 SLC35F2 SLC38A5 SLC39A14 SLC39A8 SLC44A1 SLC45A3 SLC46A2 SLC7A11 SLC7A6 SLC8A3 SLCO4A1 SLFN5 SMAD6 SMAD7 SMAD9 SMCO2 SMIM13 SMTN SNAI1
SNAP25 SOD2 SOST SPACA4 SPDL1 SPINK1 SPINT1 SPRED3 SPTBN5 SRFBP1 SRM SRP72 SRPK1 SRRD ST3GAL2 ST6GALNAC4 STARD13 STAT1 STC2 STK17B STK39 STON1 STON1-GTF2A1L STON2 STRA6
SUSD5 SVEP1 SYCP3 SYNDIG1 SYNJ1 SYNM TAB2 TAFA5 TAGLN TAGLN3 TAP2 TAS2R3 TAS2R4 TBC1D16 TBC1D2 TBC1D23 TBC1D24 TBC1D9 TBX2 TCERG1L TDP1 TEAD1 TECTB TENM3 TEX15
TFRC TGFB2 TGM1 TGM2 THAP2 THBS1 THSD4 TINAGL1 TIRAP TJP2 TLL1 TLN1 TLR2 TMEM106A TMEM131 TMEM132A TMEM151B TMEM158 TMEM184A TMEM217 TMEM217B TMEM26 TMEM44 TMEM51 TMPRSS15
TNC TNFAIP2 TNFAIP3 TNFAIP6 TNFRSF10A TNFRSF10B TNFRSF10C TNFRSF10D TNFRSF11B TNFRSF12A TNFRSF9 TNFSF15 TNFSF4 TNIP1 TNIP3 TNNT2 TOMM20L TOMM40L TOMM5 TOR4A TP53I11 TPBG TPM1 TPM4 TPST1
TRAF1 TRAF3 TRAF3IP2 TRANK1 TRIM14 TRIM25 TRIM36 TRIM47 TRIM58 TRIO TRNP1 TRPS1 TSLIG3A TSLP TSPAN13 TSR1 TTL TTLL4 TUBA1B TUBA4A TUBB TUBB2B TUBB6 TXNDC2 TXNDC5
TYMP UBASH3B UBE3C UBR4 UCN2 UGCG UHRF1 ULBP1 ULBP2 ULBP3 UNC13A UPP1 USB1 USP18 USP41P UTP14A UTP14C UTP20 UTP25 UTP4 VARS1 VASN VCAN VDR VEGFC
VGLL3 VNN1 WARS1 WDR1 WDR4 WLS WNT2 WNT5A WNT5B WNT9A WSCD1 WWC1 WWC2 XAF1 XRN2 YIPF5 ZBTB39 ZC3H12A ZC3H12B ZC3H12C ZDHHC11 ZDHHC11B ZEB1 ZFP91 ZHX3
ZMIZ1 ZNF121 ZNF267 ZNF319 ZNF324 ZNF324B ZNF35 ZNF407 ZNF469 ZNF503 ZNF526 ZNF622 ZNF670 ZNF697 ZNF711 ZNF804A ZNFX1 ZNHIT6 ZPLD1 ZSWIM4 ZW10

Study: PMC9619222
